Organism: Homo sapiens
Source: Human Reference Atlas ASCT+B tables
Organ: small intestine

Gene markers (2):
- NOVA2 (NOVA alternative splicing regulator 2)
- SOX17 (SRY-box transcription factor 17)

Cell type: endothelial cells, small intestine
Located in: serosa; connective tissue
